# VEGFA Dependent Angiogenesis in Cancer

Organism: Homo sapiens
Source: Enrichr library Elsevier Pathway Collection
Set type: genes taking part in a curated pathway
Resource: http://www.transgene.ru/disease-pathways/

Genes (62):
- AKT1 (AKT serine/threonine kinase 1)
- AR (androgen receptor)
- ARNT (aryl hydrocarbon receptor nuclear translocator)
- BGN (biglycan)
- BRAF (B-Raf proto-oncogene, serine/threonine kinase)
- CTNNB1 (catenin beta 1)
- EGF (epidermal growth factor)
- EGFR (epidermal growth factor receptor)
- ERBB2 (erb-b2 receptor tyrosine kinase 2)
- ESR1 (estrogen receptor 1)
- FGF2 (fibroblast growth factor 2)
- FGF4 (fibroblast growth factor 4)
- FGF7 (fibroblast growth factor 7)
- FOS (Fos proto-oncogene, AP-1 transcription factor subunit)
- GRB2 (growth factor receptor bound protein 2)
- HIF1A (hypoxia inducible factor 1 subunit alpha)
- HMOX1 (heme oxygenase 1)
- HRAS (HRas proto-oncogene, GTPase)
- IGF1 (insulin like growth factor 1)
- IGF1R (insulin like growth factor 1 receptor)
- IL1A (interleukin 1 alpha)
- IL1B (interleukin 1 beta)
- IL6 (interleukin 6)
- IRS1 (insulin receptor substrate 1)
- JAK1 (Janus kinase 1)
- JAK2 (Janus kinase 2)
- JUN (Jun proto-oncogene, AP-1 transcription factor subunit)
- KRAS (KRas proto-oncogene, GTPase)
- MAP2K1 (mitogen-activated protein kinase kinase 1)
- MAP2K2 (mitogen-activated protein kinase kinase 2)
- MAP2K4 (mitogen-activated protein kinase kinase 4)
- MAP2K7 (mitogen-activated protein kinase kinase 7)
- MAP3K1 (mitogen-activated protein kinase kinase kinase 1)
- MAPK1 (mitogen-activated protein kinase 1)
- MAPK10 (mitogen-activated protein kinase 10)
- MAPK3 (mitogen-activated protein kinase 3)
- MAPK8 (mitogen-activated protein kinase 8)
- MAPK9 (mitogen-activated protein kinase 9)
- MYC (MYC proto-oncogene, bHLH transcription factor)
- MYCN (MYCN proto-oncogene, bHLH transcription factor)
- PAK1 (p21 (RAC1) activated kinase 1)
- PDGFB (platelet derived growth factor subunit B)
- PDPK1 (3-phosphoinositide dependent protein kinase 1)
- PGR (progesterone receptor)
- PIK3CA (phosphatidylinositol-4,5-bisphosphate 3-kinase catalytic subunit alpha)
- PPARD (peroxisome proliferator activated receptor delta)
- PPARG (peroxisome proliferator activated receptor gamma)
- PTEN (phosphatase and tensin homolog)
- RAC1 (Rac family small GTPase 1)
- RAF1 (Raf-1 proto-oncogene, serine/threonine kinase)
- RALA (RAS like proto-oncogene A)
- RALBP1 (ralA binding protein 1)
- RALGDS (ral guanine nucleotide dissociation stimulator)
- SHC1 (SHC adaptor protein 1)
- SOS1 (SOS Ras/Rac guanine nucleotide exchange factor 1)
- SP1 (Sp1 transcription factor)
- SRC (SRC proto-oncogene, non-receptor tyrosine kinase)
- STAT3 (signal transducer and activator of transcription 3)
- TGFB1 (transforming growth factor beta 1)
- TNF (tumor necrosis factor)
- TP53 (tumor protein p53)
- VEGFA (vascular endothelial growth factor A)
